cellular response to arsenite ion
Gallus gallus, Gene Ontology annotations

Any process that results in a change in state or activity of a cell (in terms of movement, secretion, enzyme production, gene expression, etc.) as a result of an arsenite ion stimulus.

Identifier: GO:1903843
Parent terms: is a cellular response to arsenic-containing substance; is a cellular response to oxygen-containing compound; is a response to arsenite ion
Aspect: biological process
Evidence codes: IEA electronic annotation

Genes annotated directly (2):
- DHX36 (DEAH-box helicase 36): involved in, IEA
- ZFAND1 (zinc finger AN1-type containing 1): involved in, IEA
